# SOX2 18555785 ChIP-Seq MESCs Mouse

Organism: Mus musculus
Source: Enrichr library ChEA 2022
Set type: target genes near binding peaks of a transcription factor in ChIP experiments
Resource: https://maayanlab.cloud/chea3/

Genes (365):
Ifitm2, Gadd45g, Lefty2, Leo1, Rps26, Il25, Top3a, Klf2, Adipor2, Kifc3, Fbxw10, Ptma, Zw10, Lefty1, Zfpl1, Ndufs6, Ccdc60, Dpagt1, Sesn3, Adam15, Psmd8, Snapc3, Pdlim1, Sall1, Pdlim5,
Id2, Lrrc2, Sphk2, Klhl5, Slc38a4, Dalrd3, Srgap3, Cckar, Klhl34, Porcn, Fdft1, Ndufb4, Xrcc5, Tcea1, Rbm41, Uhrf2, Zbtb40, Aqp3, Trim8, Trh, Enc1, Heatr3, Sfpq, Mybl1, Dynll1,
Efs, Neurog1, Reep3, Sall4, Moap1, Tpd52, Spred1, Il6st, Dusp1, Stk35, Rbbp7, Cripto, Bsdc1, Mme, Arl6ip5, Muc1, Pafah2, Cldn5, Sacs, Lgr4, Mdc1, Ttf1, Col4a2, Plcxd1, Wdr77,
Pkia, Glod5, Slc25a36, Fos, Nedd4, Rerg, Mkrn1, Arhgap12, Ndufa7, Rrm2, Nudt1, Fundc1, Tfpi, Casq2, Kcnh8, Phtf2, Mdk, Stk38, Llgl1, P2rx3, Slc29a2, Dync1i2, Anapc5, Zscan2, Chd7,
Lgi2, Raver1, Klf7, Efnb3, Mybph, Hspb6, Hoxb1, Slc16a6, Pigz, Hoxb13, Polb, Saxo6, Zbtb45, Il17rd, Tubb2b, Oaz1, Pin4, Prkcq, Junb, Aptx, Rnase11, Supt6, Tmem154, Brca1, Gsta4,
Shf, Defb1, Eya1, Ebi3, Pfkfb3, Dpysl4, Cobl, Myo1e, Atg12, Grik3, Tor1a, Alg8, Dpys, Slco4c1, Snx11, Reep5, Tcf7, Usp5, Ube2n, Cd300lg, Rhof, Ensa, Ctsa, Sulf2, Pla2g1b,
Arih1, Grpel2, Slc25a1, Calm3, Ptprz1, Ap4m1, Ap2m1, Scgb3a1, Trim28, Agpat5, Ppp1r16b, Clip3, Slc1a5, Vegfc, Frat2, Mad2l1, Per2, Pik3r3, Fubp1, Spp1, Amacr, Hmgb1, Phc1, Slc15a1, Slc39a10,
Mreg, Sp3, Ylpm1, Ak3, Slc39a8, Tmem135, B4galt6, Prmt8, Csnk1g2, Ly6e, Fzd2, Ovca2, Fah, Banp, Hrh2, Cnot10, Cdca5, Dars2, Zfp90, Hs3st3b1, Jarid2, Dll4, Aqp11, Insl3, Nanog,
Helb, Mtmr12, Rnf182, Nid2, Rif1, Ttll5, Myo10, Plscr1, Epb41l4a, Mycn, Sfxn1, Rps9, Steap2, Rfx4, Klf16, Myo1b, Nbr1, Tia1, Rfc3, Thbs2, Ubl5, Mcm7, Shroom3, She, Polr2j,
Mrps23, Ap3s1, Gmnn, Sumo2, Lgr6, Gsk3a, Zcchc14, Crip2, Dido1, Polr3e, Dus1l, Sec24d, Mtf2, Ssrp1, Cit, Snx10, Gdf5, Abl1, Sh2d4b, Fbxl12, Smug1, Upp1, Fbxl19, Dbf4, Btn2a2,
Vgf, Ect2, Dhx8, Slco5a1, Notch1, Clk1, Tek, Slc5a11, Pou5f1, Rps19, Pdgfa, Mbd3, Cldn4, Cstf3, Adrm1, Atg10, Jam2, Ppp1r7, Bmf, Uck2, Gls, Gja1, Basp1, Zfp36l1, Acp6,
Rax, Dmrta2, Scube3, Stmn1, Mib2, Bbs2, Wipi2, Zfp64, Ttl, Tmed4, Cxxc1, Lrrtm3, Cited2, Sash1, Timp4, Rpl21, Grap2, Lama1, Cd109, Rps21, Ssr2, Zbtb44, Ldhb, Mrpl36, Klhl24,
Aurkb, Ttc23, Rsbn1, Slc39a14, Tssk3, Mogat1, Lpp, Efna4, Vps28, Gpx4, Hs6st2, Rpl18, Grhl2, Trim44, Plekha1, Msh6, Cdr2, Rassf1, Ebf3, Nrarp, Midn, Bdh2, Sncg, Hdac9, Cenpl,
Smcr8, Gzf1, Cd38, Mpp2, Etv6, Dmtn, Hbp1, Bfsp1, Dppa3, Setx, Top3b, Abcg1, Insm1, Acot1, Sf3a2, Gadd45a, Dnajb4, Asxl1, Poldip3, Myt1, Ccnc, Pipox, Rfx2, Gad2, Ctnnb1,
Kcnn2, Thoc1, Hmmr, Etv1, Errfi1, Akap1, Ecd, Gng8, Ubb, Mobp, Gadd45b, Dhx40, Stag1, Neurl2, Socs3

Study: PMID:18555785
